cytochrome-c oxidase activity
Drosophila melanogaster, Gene Ontology annotations

Catalysis of the reaction: 4 Fe(II)-[cytochrome c] + O2 + 8 H+(in) = 4 Fe(III)-[cytochrome c] + 2 H2O + 4 H+(out).

Identifier: GO:0004129
Synonyms: cytochrome c oxidase activity
Parent terms: is a electron transfer activity; is a proton transmembrane transporter activity; is a oxidoreduction-driven active transmembrane transporter activity; is a oxidoreductase activity, acting on a heme group of donors; is a active monoatomic ion transmembrane transporter activity
Aspect: molecular function
Evidence codes: IBA biological aspect of ancestor; IEA electronic annotation; IMP mutant phenotype; ISS sequence or structural similarity; NAS non-traceable author statement

Genes annotated directly (3):
- mt:CoI (mitochondrial Cytochrome c oxidase subunit I): enables, IMP PMID:24614072; IMP PMID:25501370; IEA; ISS
- mt:CoIII (mitochondrial Cytochrome c oxidase subunit III): contributes to, IBA | enables, IEA; ISS
- mt:CoII (mitochondrial Cytochrome c oxidase subunit II): contributes to, ISS; IBA | enables, IEA; ISS

Complexes and other annotated entities (2):
- Mitochondrial respiratory chain complex IV: enables, NAS PMID:35699132
- Mitochondrial respiratory chain complex IV, testis-specific variant: enables, NAS PMID:35699132
